# spinal cord dorsal column

Organism: Mus musculus
Source: Alliance of Genome Resources curated wild-type expression
Aspect: anatomical structure

Genes expressed here (4):
- Ostf1 (osteoclast stimulating factor 1): (TS28, knock-in reporter) PMID:28936620
- Prkcg (protein kinase C, gamma): (TS28, immunohistochemistry) PMID:24027274
- Rora (RAR-related orphan receptor alpha): (TS28, immunohistochemistry) PMID:14966198
- Synm (synemin, intermediate filament protein): (TS28, immunohistochemistry) PMID:16817202

Identifier: EMAPA:36989
Parent terms: is a spinal cord column; part of spinal cord white matter
